# Viral RNA-directed RNA polymerase complex

Organism: Homo sapiens
Source: Harmonizome dataset COMPARTMENTS Text-mining Protein Localization Evidence Scores 2025
Set type: cellular component
Association: protein-cellular component associations from automated text-mining of biomedical literature
Measurement: association by text-mining

Genes (1000):
CRTC3, CRTC2, CRTC1, PPP1CA, LOC102724428, SIK2, CREB1, SIK3, SH2D3C, RTCA, SH2D3A, ACE2, PRSS57, TMPRSS2, STK11, CREM, ENDOU, CREBBP, HDAC4, PRKACB, PRKCA, PRKACG, CTRL, GCG, SPECC1,
INS, G6PC1, FURIN, RNGTT, NONO, GAPDH, IL6, PPP1CB, PPARGC1A, RTCB, CD4, TNF, TAF4, AKT1, DDX1, ASZ1, INSL4, EP300, FBF1, CPSF6, IL1B, IL10, HDAC9, G6PC3, LYPD3,
IFNB1, MITF, POMC, UPF1, FOXO1, MTOR, PLP2, IFNG, ADIPOQ, CTSL, PRXL2A, G6PC2, CRCT1, ACE, TP53, FAM3B, KAT2B, NR4A3, NR4A1, IRF3, MYOM2, LEP, SREBF1, CD8A, APOBEC3G,
TNPO3, PI16, RIGI, NR4A2, DPP4, FOS, MAVS, IFNA1, PPARG, MARK1, MC1R, CRH, MARK2, ISG15, IFIH1, KAT2A, CAMK1, BDNF, CWC15, CXCL8, PPIA, RCL1, SIRT1, PCK1, RNPEP,
TGFB1, STAT1, SLC2A4, SLC44A1, RAB3IP, IL2, GGPS1, PIK3CA, SERPINI2, CSRP1, TBK1, RCHY1, MARK3, PIK3CG, MCIDAS, RNASEL, TRIM5, B2M, ZNF283, PTGS2, CLPSL1, IL1A, NR3C1, PIK3CB, SCGB1D4,
CLSTN1, MCU, SELENOO, SUMO1, DDX42, CAMK4, NFKB1, MYC, ERVW-1, CYP19A1, LGALS4, EGFR, CAMK1D, STAT2, STAT3, FAM219B, MLXIPL, BLTP3A, RET, AASS, HNRNPA1, DEDD, CCL2, ATF6, CCR5,
RGS2, CTTNBP2, CALML6, CALML4, RANBP2, CALML3, CALML5, KCTD11, HSP90AB1, AGXT, NUP153, GPT, CALM3, HDAC7, JUN, PXDNL, PXDN, NRP1, HDAC5, ABCA1, TYR, RAB8A, PCK2, SOST, CD163L1,
CSF3, OS9, RPL13A, SST, TRAF3, IGF1, TLR4, TXNDC9, RBM8A, ATF3, RNASE1, FOXO3, RAD51, IL4, IKBKG, IPO7, CXCL10, PSIP1, APOA1, IRS2, CASP3, RAPGEF3, PTRH2, IL17F, CTRB2,
PTHLH, CAMK2G, RGPD2, CTRB1, SCARB1, PPARA, MAML2, MAML3, PDE12, LIPE, PAIP1, POTEF, PPL, HIF1A, HSP90AA1, PER2, MAML1, ITIH4, SREBF2, EGR1, TSPO, BSG, TOMM70, CSF2, HMGCR,
IFIT1, ESR1, BCL2, EDEM1, CD19, PDE4A, MAFA, GP2, IL7, ERBB2, MARK4, IRS1, STX3, EIF4E, JAK1, CTNNB1, DDX5, H3-4, XPR1, EGF, H3-3B, HPRT1, ZUP1, CTSS, H3C13,
MOV10, RAPGEF4, MB, BRAF, IKBKE, SAMHD1, IMPDH2, H3C7, H3-7, H3-5, BCR, ZC3HAV1, CCND1, PPP4R3A, DNAH8, PTEN, TERT, PPP4R3B, PTGER4, PTGER1, HSPA5, TBP, CFTR, NR0B1, TMEM41B,
NR1H4, INSR, TRIM25, PHB2, CARTPT, MAPK3, TYRP1, PTPRC, PTH1R, CYP11A1, CD209, ATM, SLCO6A1, PKIB, ESRRG, IFNA2, IL13, ARF4, ID1, SPA17, GP5, TLR2, BST2, CXCR4, G3BP1,
FDPS, CEBPG, PDE4D, BMAL1, PHGDH, PLIN2, RPS6KB1, CALR, CD274, GUSB, RHCE, CD36, SLC6A8, PHB1, EIF2AK2, CYP3A4, TLR3, IFNAR1, CRY1, EEF1A1, DAZ4, POLD2, IRF7, NCOA1, ATP1B1,
UPF2, DHX58, SRC, GCGR, APOBEC3F, OR1K1, HDAC1, RHOD, JAK2, ULK1, TFEB, MMP10, NR0B2, SUCO, GSPT1, CTSB, HCFC1, RPLP0, PKM, SEC61A1, APOE, NCOR1, OXT, CDKN2A, PLPPR2,
SLC6A19, TNFSF11, CASP8, SDHC, FABP4, GHRL, ZFP36L1, ANPEP, PRMT6, KAT5, KIT, SEC14L3, NUP98, PABPC1, IL15, MAPK8, CCL5, CAMKK2, TNFSF9, GOLPH3, TTF2, PPME1, DCT, ZYG11B, HDAC3,
B3GALT6, PRMT9, CLEC4M, DENND4B, TTR, ZNF274, CCL3, SERINC1, G3BP2, DUSP12, PTGIS, TAOK1, CDK4, CDC42EP3, XBP1, TLR7, SEC31A, SMAD3, NR5A1, FN1, ABCB6, ANXA5, PALS1, ASAP1, MX2,
TYK2, MYD88, PRKAA1, UCP1, FGF21, SGK1, OCA2, TBL1X, CXCL9, NLRP3, OR1L4, ILRUN, CD34, POLA2, ABCG1, HNF1A, TEF, MDM2, CGAS, SLC12A8, SMG1, ALK, XRN1, BANF2, SLC6A11,
SERPINB3, RPS6KA5, ABCG5, RPS6KA3, ABCE1, NUAK2, SLC6A13, ADRB2, IFNL1, UBC, ZNF263, RPS6KA1, ATG5, IGFL2, PIK3C3, NCOA3, NUAK1, VGLL2, EPX, TSC2, CYP27B1, ILF2, ORAI1, SDHB, ERN1,
EEF1AKMT3, ANXA2, EIF2AK3, SOCS3, PDE10A, MX1, F3, NANOS3, IL5, DEK, PARP1, SEBOX, KCNK10, LCE1A, AAK1, AGFG1, CCDC69, DAZ3, EWSR1, PLAG1, XPO1, NKRF, FGFR1, SLC12A6, SEC63,
LRIG2, PDE4B, HSPA4, PDGFRA, GSK3B, CD80, CLEC12B, IL18, CAGE1, EDN1, JAK3, NAA11, NFE2L2, IGF1R, OAS2, ALDH7A1, RELA, IRF1, DDX3X, HMGCS1, KLHL42, GLP1R, FGF7, RAB11A, HSD17B2,
SLC29A4, RPTOR, IRF9, SIN3A, TRAF6, HMG20A, SMARCB1, CEP290, PRB3, MYB, CDK2, RPS6KB2, CYP7A1, NTRK2, MC2R, CLOCK, PPIG, APOB, ERV3-1, LMAN1, AKAP1, NFKBIA, MMP11, MAP3K1, DAZ2,
TCN1, CASP1, NFIB, CDK1, LRRC69, VAMP7, MAP9, EIF4A2, NFATC4, CTLA4, PRIM2, PMS1, PAGE5, GNAS, MAPT, FXN, CRY2, AGRP, KPNA1, SLC35B2, VASP, GPX3, PCNA, CD28, PYGL,
RNASE3, STRADA, PPARD, NPY, RABIF, EPHB4, MEF2C, DNAJB1, PYGB, OAS1, COMMD6, ITPR1, TCF7L2, NKX6-3, NUTM1, EIF4A1, TLE7, FOXP3, ZNF354C, GPX2, IL6R, GCDH, CREB3L3, SYNGAP1, GPX6,
FKBP1C, CANX, PNPLA2, NPC1, TMPRSS4, PRIM1, MMP9, SCAP, PPP4C, GPX7, TG, CXCL11, FGF1, GLB1, CREB5, ICAM1, BRD4, PCBP2, KPNA2, CCDC186, IFNA17, DHX9, MAPK1, ADCY10, YWHAE,
LAG3, FGFR2, PLP1, GYPE, SOX9, PGK1, EIF3F, AKT2, GPX5, GPX8, EREG, MEF2D, TMPRSS11D, CEBPA, MGAM, CAB39, PYDC1, BCL2L1, CYP2R1, PPARGC1B, B3GAT3, CDPF1, MPZ, CYCS, EPHB2,
IFNAR2, PRKAA2, IL3, SCD, MAP2K1, TP53RK, CXXC1, LMNA, TIMELESS, TPI1, AGTR1, NPTXR, ANKS1A, EZR, PLA2G4B, RTN4, PYGM, TLR1, PCED1A, HDAC2, ERVFRD-1, CDK9, ADRB3, TRIM28, FGF9,
DKK1, CCNA1, IFNL3, CITED1, PDCD1, SPHK1, PPP1R1B, ADGRG1, HCFC2, TMEM37, OSTF1, KLKB1, MXD4, CABIN1, DNAJC5, CXCL12, NLRX1, FGF10, PSPN, H1-0, EZH2, PTGER3, NUP62, AXL, SARDH,
SIRT6, IFNA7, IFNA10, MTFR1, CREB3L4, YY1, DDIT3, TRH, APOBEC3A_B, CEBPB, AREG, ECI1, LCK, ZNG1F, MSMB, RFX7, MYF5, BAX, IFNA13, CTRC, AGO2, SCARB2, TULP1, KITLG, BICD2,
IGF2, FGF16, LARP4B, FLYWCH1, SLC33A1, KCNA3, KISS1, SPATS2L, EIF3E, AXIN1, ETV1, PPP2R2A, FGF4, HAVCR2, PAX3, FGF17, LAMP1, HMGA2, LARP1, TNIP1, ZNG1C, VMP1, FOXO4, CCL4, IFNA4,
CYP24A1, SERPINA6, SLTM, PIK3C2A, BIRC6, CDK6, ACOX3, FZD5, INSIG1, OPN4, CEL, BECN1, BANF1, FCGR3B, SIRT2, THPO, LOC107987479, GNPTAB, DICER1, MPO, OSBPL6, KMT2A, IGHMBP2, ACOX1, METTL13,
BPGM, SLC16A5, PLB1, ATG7, IL2RA, SRP68, EIF4G1, FGF22, FGF6, MUC21, FBXW2, CD40LG, TLR9, FZR1, IFNA21, IFNA16, RHOA, FGF20, PDE6B, RNF17, IFNA6, IFNA8, IFNA14, LOC124905743, CXCL2,
INTS12, ABL1, TNFRSF9, TRPV1, SOS1, SFRP4, KLF4, PLA2G4A, NCAM1, PECAM1, IFNA5, FGF18, FGF13, FGF3, ATF4, NUCB1, DDX17, NADSYN1, RAB6A, WDR5, COPB1, FGF5, CATSPER3, IL22, BMP8A,
FASLG, STK38L, E2F1, PROC, HLA-A, FOSB, MGMT, MECP2, EFL1, PPP3CA, GTPBP1, PTCH1, NXF1, DDX56, GNRH1, MC4R, SLC2A1, CXCL5, KAT14, MYH14, FKBP1A, AGTR2, ALPL, WDR91, BGLAP,
POLI, HMGA1, GLI1, HMOX1, NTRK3, APEX2, KIF5B, NEDD9, LDLR, PMEL, CLTRN, ADCY8, SLC38A3, SIGMAR1, SNAPIN, ADAM2, NTSR1, FGF8, PRKAR2B, ATF5, SIRT3, CCR7, FADD, BRD2, SRPK2,
DGKH, LGALS3, APP, LACTB2, TMEM106B, LYPD4, ZNF3, RTN3, SMPD1, TIMP1, PPIB, MELK, GC, XPOT, SERPINE1, LOC102724560, AKAP5, SNAI1, MSN, PARP9, ITPR3, RB1, DHCR7, ARL8B, ZNF692,
CSF1, NFATC2, SRP19, TSG101, RUNX2, GSR, TGM6, TLR6, CEMP1, IFIT2, CDK5, DVL3, APOBEC3B, PI4KB, TMEM97, REV3L, CD86, GZMB, ADCYAP1, UBAP2, OR1B1, RPGR, ABCB5, SMG6, SCN5A,
CD38, POU5F1, BRCA1, VKORC1, PLK1, CEACAM5, FBL, BRSK1, CMTR1, ERLIN1, NAGPA, GPT2, PKD1, VCAM1, TFRC, PGC, TXN2, MAPK14, ESRRA, CASP9, FGF23, SRSF2, ARF1, NFATC3, NPPA,
LZTFL1, GOLGA7, PAK4, SPRED2, COPS2, ZNF2, NRTN, SOX2, HSPA8, NCK1, WNT2, RIPK2, NRIP1, PARP14, COLGALT1, TMEM42, NTRK1, DNASE1, TMEM11, ITGAM, ATP6AP1, MXD3, OXTR, NIBAN1, VDAC1,
HNRNPA2B1, RIC8A, HAVCR1, GCH1, RABL3, EVC, PLIN1, LIPG, WDR81, MAF, CCL20, SHBG, LOC102723553, KPNA6, CYP2U1, UBP1, NRAS, CD200, SERPINF2, SIM1, TBCE, SIAH1, CCL11, JPH4, ENPEP,
OPN5, SLC22A1, FOLH1, FPR1, BRSK2, PXK, SLC5A1, AKAP7, CHUK, MMUT, GRK3, PTPN11, ERBB3, ADCY5, ERGIC3, RPS6KA2, RXRB, RHD, STC1, TUB, SMIM11, CD52, HMGB1, DGKD, KLRC1

Link: http://amigo.geneontology.org/amigo/term/GO:0031381
